Immunodeficiency
Homo sapiens, Enrichr library GeDiPNet 2023

Set type: genes associated with a disease
Resource: http://gedipnet.bicnirrh.res.in/

Genes (70):
IKBKB, RORC, FCN3, IL17RA, STAT2, LCK, FOXN1, LAMTOR2, RELB, PIK3R1, CD247, C7, C8G, C1R, FRMPD1, PRKDC, C2, C1S, FRAS1, IL21R, BCL10, C5, IL12RB1, DOCK2, CARMIL2,
ATP6AP1, IL12B, C8A, IL2RA, MSN, CDCA7, CORO1A, MALT1, CTPS1, IRAK4, C4B, DOP1A, C9, CYP7B1, TFRC, IRF8, FCGR3A, CD3E, IFNAR2, DNMT3B, LRBA, RIPK1, CD3G, C8B, IFNGR1,
UNC119, TNFRSF4, TYK2, CARD11, IRF7, HELLS, PGM3, BICRA, C6, C1QB, C1QC, BCL11B, STAT1, C4A, GINS1, C1QA, CD3D, LAT, IFNGR2, MASP2
